# Human enteric coronavirus strain 4408 full_polyprotein 1..7094

Organism: Homo sapiens
Source: Enrichr library Virus-Host PPI P-HIPSTer 2020
Set type: human proteins that interact, or are predicted to interact, with a virus or viral protein
Resource: http://phipster.org/

Genes (53):
NAGK GRB2 NPM1 SPTBN2 YWHAH PKM ING4 EP300 YWHAQ MLH1 SPTA1 FN1 TUBB YWHAB ITGA4 HSPA8 YWHAZ ELAVL1 UBC VCAM1 CDK2 PXN ESR1 HSPA5 CTNNB1
SRC SPTBN5 ARRB2 HSPA4 TRIM28 STAT1 SUMO2 SQSTM1 RBL1 BAIAP2L1 APP RB1 GSK3B NCK1 MSN UBD CHRNB1 CSNK2A1 BRCA1 SPTB STX6 EGFR RBL2 AHCY VCP
TP53 MACF1 BAG3
